# NCI-H196

Organism: Homo sapiens
Source: Harmonizome dataset Klijn et al., Nat. Biotechnol., 2015 Cell Line Gene Expression Profiles
Set type: cell line
Association: gene-cell line associations by differential expression of gene across cell lines
Measurement: gene expression by RNA-seq

Small cell lung cancer cell line. (BRENDA Tissue and Enzyme Source Ontology, BTO_0003027)

High expression (1007):
GORAB, TM9SF1, MASTL, ARPC5, NPB, RPN1, IFI27, ISG15, IRF9, IFI6, CFL2, LOC153684, FMO4, NAGLU, PDIA5, HLA-F, NFATC4, TLCD4-RWDD3, MBNL1-AS1, DZIP1L, DNAJC13, HACD1, IFIT3, B3GLCT, CD99,
IFI27L1, ACOT1, HCCS, SHOX2, ACTA2, JAZF1, ERC1, ARHGAP21, IFI35, SLMAP, LOC648987, USP18, CRY1, MAP1A, COL5A3, CCDC102B, LOC100506639, KIF5B, EMILIN2, DHX58, LOC100287837, TTC17, IFI27L2, LIMS2, LOC100132356,
SCML1, EMILIN1, CNN1, JKAMP, TMEM60, IFIT5, PEAK1, RSU1, AKIP1, PLSCR1, IFITM3, RNF11, EIF2AK2, PHTF2, BST2, LEPR, SH3BGR, NPC2, STAT2, AKAP6, SGCB, EPC1, YME1L1, DENND5A, CENPL,
COPG1, LRP10, KCTD10, ZNFX1, CKAP4, TOP1P1, OLFM2, ARHGEF40, HERC6, PTPN21, SGCE, BTN2A1, HECTD1, ACOT2, IFIT1, HERC5, OAS3, NNT-AS1, IRAG1, MX1, NEXN, ARHGEF17, SLC15A3, PCOLCE, DDR2,
TREX1, TLCD4, RAB29, MYH11, TMEM44-AS1, DNAJB5, PARP14, KATNAL1, SAMHD1, FERMT2, PXDC1, NEDD8, KLHL20, CLCN6, PTCHD3P1, MR1, PCOLCE-AS1, NID2, TRDMT1, RASAL2-AS1, LMOD1, HSP90B3P, RMDN2, C6orf89, RAB23,
ARL8A, CARD6, LAPTM4A, EEA1, FRMD6-AS1, DHRS1, AKAP5, NEDD8-MDP1, MIR4709, PARP9, MIR3652, AGTRAP, ITGA1, HLA-C, BRMS1L, PARP10, KIAA1614, KALRN, TAP1, GPR176, SNTA1, NPR3, PIGK, NNT, TRAM2-AS1,
SORT1, LMBRD2, CIMAP1B, ATL1, LRRC17, INTU, DNAJC30, FZD1, GNB4, STAT4, GBP1, GBP2, DIPK1A, WBP2, OAS2, HLA-B, BEX3, IQGAP3, MICB, COPZ2, NOTCH3, RNF115, CCDC81, POMZP3, DDX24,
MIR4687, PCDHB13, PARP12, PPP1R12B, SLC71A1, RASAL2, NEDD1, SAP30L-AS1, TENT4A, DCP1B, NEXN-AS1, DTX3L, SRF, TMEM45A, B3GNT9, TTLL7, CCDC77, UBA7, LOC124685, AP2M1, IL11RA, SLC41A1, RIGI, SHFL, MYL6,
HSP90B1, HCFC2, ATP2B1-AS1, ARHGAP31, TIPARP-AS1, SEC23A, FSTL1, GNA11, ADIPOR2, C5orf34, ADGRA2, TGFB1I1, PDIA3, PHTF1, DSTN, MMP19, MX2, TMEM263, SBSPON, TMTC2, RAD1, HSPB1, ZEB1, ILK, WASHC3,
PHF1, RWDD3, CRELD1, HELZ2, TMEM44, RFX2, ARHGAP5, CAND2, ZBTB18, HECTD2, RRBP1, LY6E, C1orf198, TPRA1, ATP2A2, FICD, PCYT2, TWSG1, NPPA-AS1, TTC13, MOSPD2, LOC100130172, NPR2, ZNF438, ASAP3,
NRM, TMTC3, MSRB2, LGMN, ELK1, CHST14, MSL3, UGP2, TMPO-AS1, CPED1, ATP6V1D, OPTN, RHOBTB1, PPP1R12A, CHURC1, S100A3, HLA-A, LOC100507053, WAC, ZBTB47, C1S, SPARCL1, CHPT1, JMJD6, PAIP1,
BTN2A3P, GBA1LP, CPLANE1, GTPBP2, PIP4P2, LGALS3BP, PRPF18, RAB18, SHISA4, CLIP2, MPZL1, UBE2N, KDM5A, CNN3, IFIT2, ZFYVE1, LOC100510710, COL5A2, RNF31, STRN3, VCF1, PKD2, PDIA3P1, RRAGC, ANXA6,
TGFB3, DAB2, DDX60L, ACTN1, RDH5, BCL7B, SHISA5, CDK18, TLDC2, B2M, JAG1, MTCH1, ANKIB1, WASHC4, PODNL1, EMC9, TTLL5, EID1, TGM1, PLXDC1, TMEM165, SOCS2, ZCCHC24, CDC42BPA, FLJ37201,
LAP3, POMGNT1, APOL6, MFGE8, ANKRD26, CATSPER1, FAM229B, SCFD1, FBXL14, FNIP2, BMP1, TM2D1, BTBD19, TCEAL1, LINC00933, LOC100133091, MAPKAPK2, GPR135, ACBD5, ZEB1-AS1, WWC3, MIR877, NUAK1, COL12A1, NGRN,
PEA15, TINF2, STAT1, BCAS3, NOTCH2, PNMA1, DNAJB11, DCLRE1C, TPK1, WLS, MAGED1, TEAD3, KNL1, ATF6B, PIP4K2A, CYB5R3, IFITM1, TBL2, TUBG2, PRPH, ST7-OT4, ZNF618, LTBP1, MFAP4, ARF4,
RASA4B, TOR1AIP1, IL15RA, MAP3K8, UBR1, TCF7L1, PCNX4, PLOD2, DACT3, SOAT1, NIBAN1, DNAL1, PRXL2C, CDKN2C, HEATR5A, BTBD6, TAGLN, SELENOM, CEP290, RAB2B, TYMP, MINDY3, SURF4, NEURL2, ADGRE5,
ATXN1, SNRPGP15, NRBP2, HCFC1R1, PDE4DIP, APAF1, NPLOC4, NUCB2, GADD45A, SLC17A5, DAP, GNAI1, EIF5A2, CCDC107, TRAF5, PAPLN, ANGPTL6, CIART, JDP2, RASA4, VAMP5, FOXC1, ZFYVE26, TMC3, NAPA,
LEPROT, SLC22A23, SSPN, RNF138P1, IKBIP, STIM1, NAV3, SMAD5-AS1, TOX4, RIT1, VAMP4, SPPL2A, TRIM5, PLPPR2, KCNMB3, BLZF1, UTRN, LINC03040, STBD1, SAMD9L, COL1A1, GAL3ST3, ZSWIM8, SPEG, FAM20B,
TSEN15, FRS3, IGFBP2, ZSWIM8-AS1, GBA1, ARHGEF25, CASP7, MGARP, P4HA1, BTN3A3, LAMB1, GARIN1A, FAM47E-STBD1, ITGA7, SEL1L, PDIA4, NCOA2, PSMB9, FBXO4, SEC61A1, ERMAP, CYTH3, TRIM38, GRINA, CSRP2,
SEC24D, IGFBP7, ACBD3, GMPR2, AOX1, GMPR, COG1, SEC22B, BTN3A2, LARP6, SUN1, SEPHS1, VASN, LASP1, ETV7, SV2A, LRRC37B, PCYT1A, NPHP3-ACAD11, CDKN2D, TPST1, FHL1, DYNC1H1, CAP2, RAI14,
C1R, TRANK1, ABHD16A, LMF2, SNX18, SLFN5, CNTNAP1, HIVEP3, ST3GAL3, JOSD1, NPHP3, SUMF2, LAMB2, MIR590, ZBTB22, GOLPH3, WASHC2A, STARD4, RECK, LRRC42, AHRR, MLLT11, RFTN2, GNB5, GPX8,
CNPY4, THBS3, FAM161B, RAB3IL1, GASK1B, FBXL9P, BLTP3B, STIMATE-MUSTN1, PHYH, RP2, SNORD119, SEPTIN7P2, MXRA8, PSMB8-AS1, RBBP7, TNS2, DEGS1, RYK, FBLN1, PCDHGA3, H2AC15, LINC01011, OAZ1, AKAP13, ZBTB20,
ZBTB25, SELENOT, LOC400099, UBE2E2, WAC-AS1, NEURL1B, COPA, CYBRD1, FOXM1, IDI1, OS9, TBC1D19, FLOT1, DVL3, MROH8, PRAF2, ADCY9, PIP4P1, NECTIN3, LRP1, MDP1, INSRR, MOV10, ATP2B1, NIPBL,
UAP1L1, KIFAP3, CCDC7, OAS1, ADAR, HOXC6, SLC46A3, FGGY, VCAN, SERPINH1, H1-10-AS1, RNF213, WNK1, PARP3, ZNF25, RGL1, NCK1, SRGAP2B, DEK, CALD1, COLGALT2, MAST2, C4orf46, BATF3, WHR1,
TMEM50A, GPR156, EFEMP2, SLC27A3, CPQ, TTC28-AS1, PYROXD2, ELMO2, STON2, LRRC39, HPSE, FAM13B, SPAG8, WFIKKN1, PELO, RMC1, TRAM2, KIAA1217, TMEM64, LOX, CNPY3, TMUB2, WDFY3, PPP1R15A, HEY1,
MRAS, ARPIN, BCL2L2, SUSD1, ACAD11, TTBK2, DAAM1, SERF2, CAPG, LRRFIP2, PARVA, NPHP3-AS1, LPP-AS2, PDLIM7, TMEM267, MGAT2, PPP1R3F, CCN2, LOC100294362, BAZ1B, TECPR2, TCEAL3, CACNB2, PCDHGA1, PCDHGC3,
SC5D, LIN52, AP4S1, UBE2Q2P1, ZC3H12B, GNA12, HLA-E, MIR1915HG, NEMP1, ASB6, MIR1282, EVI5L, KLC1, TTC39B, STARD4-AS1, LOC100507131, FLJ45513, TENT5A, SLC12A4, ABL2, SERAC1, PCDHGA4, PGM1, TMEM35B, C1QL4,
POLR3GL, PRSS12, ADAMTS4, DPH6-DT, CALU, CFB, HIVEP1, DXO, PCDHGB1, GPR137C, PHF13, SIPA1L1, HSPA1A, TTC23, DMWD, TRIM54, MIR4775, PLPP1, ZNF442, NFKBIA, PTPN12, TRIM78P, IER5, APLN, C1orf54,
BORCS7-ASMT, TMPO, SYCP3, ANO10, RAB7A, NR1D1, FN3KRP, AS3MT, ATP2C1, CALR, CSRP1, RNF5, NTN4, LOC220729, PAM, KSR1, RIMOC1, LRP12, RPS6KC1, SYNE3, RICTOR, ZNRF2, VLDLR, SNX21, ITGB1,
HCP5, ZMYND11, LBX2, PKN3, HABP4, P3H1, SYNGR3, ANO6, ARL5B, PCGF2, SPDYE1, GINM1, GLIPR2, EHD4, TPBG, HTATSF1P2, HAPLN3, TMEM9, GSTM2, GPNMB, CTHRC1, ZNF219, MED13L, LCAT, DIP2C,
SLC25A25, TBC1D12, TMED10, OTULIN, LOC653739, FBN1, PCDHGA6, PCDHGA5, ISY1-RAB43, PCDHGA2, SNX7, LOXL3, PCDHGC4, ARHGAP24, FZD7, PCDHGB3, MAPK14, SLC4A2, ITPR1, RHNO1, LOC145694, ABHD14A, TLN1, PCDHGA8, FKBP10,
SORBS3, MICU1, PIGZ, LOC653160, PCDHGC5, SNTB2, IQSEC2, PCDHGB2, WBP1L, OGFRL1, AKT1, MAGEF1, ZYG11B, KLF6, PCDHGA10, CCNYL1, RHOC, CORO6, ATP2B4, SNIP1, PCDHGA9, STPG3, GGT7, SLC38A10, PCDHGB6,
PDE8B, STPG3-AS1, ABHD4, TMEM59, PCDHGA7, TRIM45, LIMK1, HINT2, COL5A1, USP11, PARP2, IRF7, DDX60, HPD, OXCT1, CACNA1G, TMCC2, GTF2A1, ISY1, TMED5, IPO9, PCDHGB7, CMTR1, PLEKHO1, PCDHGA12,
SCP2, FKBP14, SPECC1L, PTPN9, PCDHGB4, HLA-H, PML, RSRC1, MYOM1, LPIN2, PCLO, NMU, PCDHGA11, ABI1, BTN3A1, PDIA6, MIR5047, MANF, TCF19, BLTP1, SCARNA13, GRN, LRRC8B, LOC100506486, KLHL10,
SECTM1, SLC25A34, TLN2, FBXL5, DNAJB4, LATS2, RPN2, TRIM52-AS1, PLEKHH3, UBE2L6, ZRANB1, KAZALD1, E2F7, MACF1, CREBBP, CCNY, TMEM62, TPM2, GPAA1, GOLGA5, RALGAPA1, CCDC14, HDAC6, LIX1L, MYL12A,
TPM4, MAP3K2, MDFIC, NLRC5, VIPAS39, IBTK, ILRUN, TRAPPC6B, OCLM, MLF1, MAN1B1, OASL, SAMD14, PRICKLE4, CUL2, TAB2, PRKAR2A-AS1, ASPM, FABP3, ARHGEF10L, CHIC2, DOK1, FLVCR1-DT, PRKAG2, HLA-G,
MAP3K20, SLAIN2, CCDC50, TRAK2, PCDHGB5, ATP8B2, DISP2, ARL1, PRIM2, FLT3LG, SEPTIN4, SLC39A7, AP4E1, SNORA53, CSGALNACT2, DIAPH3, C21orf58, GYG1, LDB3, H1-4, WFDC21P, SCARF2, SUSD6, SETD3, TULP3,
BFSP1, SNX6, TRIO, FBXL13, FAM114A1, GNAQ, MBNL1, MED10, MAP3K3, RAD9B, EXTL2, LOC100506870, COPB2, MBIP, ZMYM5, ASTE1, KIN, MCOLN1, CAP1, MICAL1, FANCB, PALLD, LOC100130219, ATF6, ZNF812P,
ITGA5, CERS6, SERF2-C15ORF63, SRP54, NOMO3, CTIF, BBS9, PRC1, SLC33A1, CNST, STAG3L2, B4GALNT1, SYDE1, AFG2A, LGALS9, SCARB2, MN1, MTMR11, ARMC8, VPS13B, NOP9, FADS3, PDZD2, XXYLT1, P4HB,
OLFML2A, TCP11L1, ZNF106, METTL4, VASP, PIGA, CEP350, WNT3, CMPK1, TFE3, WDR70, ANKRD9, TTC5, TTC28, NUBPL, TNRC18, PLEKHA3, MRC2, SLC30A4, MARCHF6, HLA-F-AS1, GOLGA3, TRAF3, CD14, PJA2,
AKT3, TIPARP, DBNDD2, OXTR, SYNM, FBH1, PPARD

Low expression (584):
USP25, SINHCAF, YARS2, FLJ13224, HOMER1, SORD, NOP2, PEX5, DNM1L, AASDHPPT, BID, HMGA1, MED12, THAP4, RPS25, NDUFA9, NUCLEOLIN, PHB2, HSPA13, RPUSD4, ING5, CHRNA5, HPCA, CRLF1, TOP1MT,
HMBS, RPS15A, GPLD1, COL9A3, IQSEC1, PHKB, C16orf46, RESF1, C1QBP, SERINC5, RPS19, PDE4C, TPI1, ATP5MG, ETNK1, GTF3C2, SNORD98, CAB39, DCTPP1, DCTN5, PRKAR1B, CWC15, CYB5D1, GOT2, SLC49A3,
NRGN, PUS3, TTC12, STRAP, KBTBD3, HAGHL, TUFM, METTL16, LOC285074, DCUN1D5, GLCE, NKRF, RHPN1-AS1, PSMD6, ZBTB33, NDUFAB1, NACA, MRPL21, PAFAH1B2, GIGYF2, MRPS35, RSL1D1, NDUFA10, WBP11, CLEC4A,
PTMA, UNC5CL, POLR3E, RPS4X, CHRNA3, SIAE, FDXACB1, MIR4721, COA4, CCT7, CLPB, RACK1, OTUB1, COPS7B, ZNF384, B4GALT6, SPA17, LINC00471, GTF3C2-AS1, RGS14, ZNF473, DHX32, ALKBH8, LOC100506257, MANEAL,
WDR43, LMTK3, RPS16, KASH5, RPS5, SLC4A11, AHCY, COG7, ZPR1, LRPPRC, ZDHHC11, UBE4A, CEBPZ, UQCRC2, LYN, RNPEPL1, FYRD1, MAGOHB, POLR1B, AIFM1, FAM86C2P, IFT54, HSPD1, FXN, SLC25A26,
EED, RPS14, NDUFV1, RPS9, KIF9, TIMM8B, REEP6, MCCC2, MPZL3, ZNF146, CIAO1, FBXO41, RPLP0, RPS12, COX5B, NACA4P, RPS11, C21orf91, C11ORF48, APRT, LRTM3, RPL26, FBL, GAPDH, GCSH,
BTF3, NIF3L1, PLAG1, FASTKD2, LOC654342, FCGBP, SEPTIN6, MARS2, LCMT1, GPR35, FOXRED1, KIAA1549, NECTIN1, ARRDC4, IPO8, RPL27A, TTLL4, MRPS2, MTIF2, CNFN, EIF4E2, FRAT2, LOC100508408, NOP16, THBS4,
RPS3, NKAPD1, MED17, FREY1, ILKAP, RCAN3, CNOT6, DESI1, C2CD5, MRPL19, ATG16L1, MRPL51, AFDN, STK26, HDHD5, UTP14A, MRPS12, PPARGC1B, BCS1L, RPL11, CFAP68, TIMM13, RPS13, AOX2P, NDUFAF4,
DDX6, GCSHP3, RPL14, MCAT, CFAP298, RPL13A, DNAH2, VMA21, BCL2A1, CATSPER3, EIF4A1, FAM86C1P, EIF3L, EARS2, KATNIP, BTG3, NOP58, RXYLT1, FZD3, EI24, MRTO4, HTR2B, CHD7, PRKX, SH3BP2,
EIF5B, GATC, PA2G4, TMEM74B, TTC27, AK2, TIMCC, MRPL30, MIR1182, FAM117A, TRAP1, RNF32, UBE2F-SCLY, RPL4, PPP1R7, RPS7, CARNMT1, SCAF4, EIF3K, LIPT1, NAT10, DIS3L2, METTL8, ANO7, TAF4B,
F11R, PPP1R26, RABEPK, TRUB2, POLR1C, ENKD1, RPS24, PPP2R1B, RPL3, DKC1, ATP6V1E2, RDH13, ATP11A, MLST8, PKNOX1, TMEM177, NHP2, EIF3M, LETM1, THOC7, SULT1A2, RPS23, LOC728715, MRM3, SDHD,
NANOS1, ATG4B, SPNS2, SLC29A3, ORC2, ACP7, LPCAT3, RRP1B, SLC37A1, CCDC88C, PSMD1, MRE11, CCDC73, PPIL6, GCFC2, APOBR, GP6, ATP5MC3, SLC35F2, LOC202181, EMG1, EIF4B, FBXL19, TWNK, RPL18,
ZBTB9, WDR12, NRIP1, PTGES2, OLA1, MTX2, LMBR1, CNOT11, RHPN1, E2F5, KARS1, CFAP96, RNF125, FUT2, SRSF8, RBMX, TFAP4, MRRF, DIABLO, AEBP2, RPL36, MUC20, GALNT7, RPS18, CTSV,
CNDP2, DDX10, MPND, CBX2, EXOSC5, RPS21, ACSL1, VSIG10L, TOMM22, ALDOA, PRMT3, EIF3I, COA5, MT-TP, METTL5, SCARNA10, METTL26, NSA2, MCRIP2, ZNF488, GART, MUC4, ALDH5A1, ARRB1, DHX33,
ZSCAN16, PPP4C, EIF3D, MPST, RPL28, GEMIN4, SCARNA12, CWF19L2, USP43, SHPK, SNRPD2, LOC100129931, RPL39, EEF1B2, ACP1, USP7, TTLL12, RBAK, IMMT, NFRKB, FCHSD1, TIMM50, ABAT, DENR, TMEM126A,
TST, SNHG33, NSMCE1, PAGR1, TSR1, LOC100506985, ANKRD49, GRAMD4, ZNF581, ZNF544, LOC283038, CHEK1, MTERF4, PAICS, DLAT, DDX51, BOLA2, ANAPC5, PASK, TRIAP1, OBSCN, C12orf60, PDIK1L, SELENOI, PALS2,
TRMT61B, RPS6KA1, SPECC1, LRFN1, ATIC, PER2, RARS1, PRR15L, LOC100507462, DDX47, RAP1GAP2, SRPRA, FAU, HOMER2, MRPS9, SPAST, CHD1, EIF3CL, CMAS, FDX1, ITGB8, CCNQ, CDHR2, PDCD2, SMPD2,
NPM1, FBXO27, ANKMY1, RPL10A, TTC19, NAA10, USP16, SENP3-EIF4A1, HDAC4, CHMP2B, HSPA9, RAB10, LDHA, ESAM, SEPTIN2, RPL13, DPAGT1, USP28, MYB, DOC2A, DPH7, MGST2, NFXL1, BMP8B, SRPK1,
RNF214, ZW10, LARS1, AZIN2, LOC642441, INSR, NUDT8, NCBP1, TREX2, PLAC8L1, SECISBP2, GPR137B, MAIP1, OGFRP1, AFMID, SNX10, ATP5PO, MFAP3L, MT-TA, SHROOM2, EIPR1, MED21, SCLY, SLC19A1, DDX41,
PUS1, ESRRA, PNLDC1, EPB41L5, SPDYA, BEND3, BKGD, INTS13, RPH3AL, NFYA, CEBPZOS, KLRG1, LOC100506248, UBFD1, NPIPB11, SIMC1, MRPS34, KXD1, MED11, ECHS1, TARBP2, ELAC2, ATP5F1A, TAS2R20, RSPH1,
TAF1D, ZNF593, RPAIN, ARRB2, TOP1, CAMKK1, NAA25, HSPA12A, ZC3H15, SEMA4D, UBE2F, SHQ1, GNRHR, LLPH, SUCLG1, SNRNP25, TMEM126B, FAM174C, FAM89A, ADAM8, ABCC2, DNAAF5, CRLS1, ZNF485, COPS9,
RPL32, BCLAF1, DDI2, MREG, TMC6, CCNJ, PMPCA, NOL10, GATD3, SPATA2L, LIPE, CLTRN, LOC100129215, FANK1, RFX1, RPL34, CCDC138, NDUFAF1, LYAR, RPL36A, DARS1, DTYMK, TKT, RPS27A, BTNL9,
COX6B1, PRMT1, SDHB, RAB8A, UBASH3B, TXNDC17, SLC5A6, OTUD4, LTO1, JMY, LOC100506730, TMEM182, GPI, SLC25A39, TBC1D14, RPL31, PEMT, FAM117B, RGS19, PAFAH2, PPP1CA, AAMP, MRPL15, SLC35D2, CLUH,
NKAP, DCPS, SRI, NOP56, MBNL3, PWP2, PIERCE1, RCC2, RPL19
